Transcription factor: RXRA (retinoid X receptor alpha)
Species: Homo sapiens
Database: ChEA3 tissue library, retina
Content: genes co-expressed with the factor in samples of this tissue

Co-expressed genes (300):
CTDSP1, TM9SF1, VASN, SREBF1, TMEM184B, NFIX, SHISA4, ZC3H3, IL17RC, ZBTB47, TMEM115, ARAP1, MED16, CTSD, CRAT, CPTP, ULK1, RFX1, CORO1B, NCKAP5L, WBP1L, ZFPL1, NADK, ZSWIM8, SLC12A4,
TMEM129, ATG2A, NUCB1, FGFRL1, AC024592.12, INTS5, SMPD1, GPAA1, NCOR2, POLR2E, PTPA, ZC3H7B, SCAMP4, AKT1S1, CASTOR1, MUL1, ABCC1, MOSPD3, FAM234A, SDF4, TSC22D4, ARHGAP1, COMT, SLC38A12, DOLK,
SNX17, SLC35E4, TGFB1, PLPPR2, TFEB, SPATA20, EPHX1, PTPN23, UBXN6, MAN2B2, LMF2, PRKCSH, BCAR1, DNAJB12, HOMER3, TMEM109, PIGT, ZNF408, PLXNB3, CIC, WDR24, ARAF, RGS14, MXD4, ABCD1,
TNS3, CCDC71, C1RL, PGAP6, WDR81, SLC67A1, ANAPC2, ARSL, ISOC2, ABCB8, TMEM214, GPRC5C, TADA3, TMEM150A, RELA, RP11-295K3.1, IQSEC2, PNPLA6, PLXNB2, ABL1, PSKH1, LRSAM1, XKR8, AGTRAP, YIF1A,
TUBGCP2, TBC1D13, PIGQ, SCYL1, PCNX3, PCDHGB7, LRRC41, FBXL9P, SLC4A2, GBA1, NME4, ZNF628, ALG12, CYB5R3, SLC27A4, SKI, CCDC106, NACC2, UNC93B1, SCARF2, CPLANE2, MVP, C1QTNF12, MOGS, RTKN,
SLC38A10, TMEM185B, SLC35A4, PLCD1, AKR7A2, LYPLA2, GPX4, TTYH3, TMUB1, SLC7A5, ATP13A1, SSNA1, IFI35, POLRMTP1, PIK3R2, ELOVL1, LMAN2, NINJ1, NUDT22, HPS1, ERF, CAPN1, POLR3H, PFKL, RAB1B,
ZNF579, B3GALT6, CYB561D2, TMCO4, YIPF2, NLRX1, SF3A2, SUMF2, COPE, SIX5, SLC9A1, RRBP1, PDGFRB, SURF4, SH3GL1, SLC39A13, JOSD2, SLC9A8, SKIC2, DNM2, MAN1B1, PRDM16, ABCA2, B3GNT9, GAMT,
AP2M1, INF2, GORASP1, SEC24C, SYNGR2, ACP2, MAP3K11, SHARPIN, BMF, HIBADH, ALDH4A1, SHISA5, ABHD4, B4GALT7, ZDHHC1, DGCR6L, GCAT, RAVER1, ABR, RNPEPL1, SLC61A1, C11orf68, CNOT12, PPARD, SLC35B2,
LMF1, CD81, MON1A, MARVELD1, DGKQ, INPPL1, RP11-506K19.1, ZBTB45, PAK4, HSF1, HMGXB3, MAP1S, ZNF512B, TCF25, JMJD8, HS1BP3, MBD3, CLPTM1, RTP4, TMEM179B, XYLT2, SUFU, TPI1P2, GALNT10, MAN2B1,
GLI4, AMPD2, ERBB2, TOM1, RNH1, PRRT3, NTN4, ZNF524, TRAF7, STIM1, PSMB10, FHIP2B, RNF123, LRP10, NR1H2, DNASE1L1, UNC45A, PSMB8, SCAMP3, SLC33A2, MROH1, NAGLU, ARSA, ZBTB17, RARA,
RAB5C, CCDC61, TSPO, KRABD3, SEPTIN9, HYAL3, RP11-565P22.6, SPNS1, TCTN3, ORAI3, MLLT1, GFUS, TP53I3, RHBDD3, VPS18, SMIM1, DDOST, HDAC11, STIMATE, RITA1, DGCR2, SNAPC2, INTS1, FKBP2, DAP,
ZBTB42, RILP, FBXO6, SPHK2, GPR137, SPATA12, TRMT2A, SCAMP2, CHID1, BET1L, COASY, CLIC3, COPZ2, SSH3, BCL9L, TAB1, AGPAT2, PARP3, PLEKHG3, DNAJC4, PGLS, GGN, MED15, GSTT2B, BBLN
